Organism: Candida parapsilosis CDC317
Source: Gene Ontology annotations
Aspect: molecular function
Evidence codes: IEA electronic annotation

Genes annotated directly (1):
- NAG1 (Nag1p): enables, IEA

GO term: glucosamine-6-phosphate deaminase activity
Catalysis of the reaction: D-glucosamine 6-phosphate + H2O = beta-D-fructose 6-phosphate + NH4.
Identifier: GO:0004342
Parent terms: is a deaminase activity
